hypomyelinating leukodystrophy 15
Saccharomyces cerevisiae S288C, Alliance of Genome Resources disease annotations

A hypomyelinating leukodystrophy characterized by onset of motor and cognitive impairment of variable severity in the first or second decade of life that has material basis in homozygous or compound heterozygous mutation in the EPRS1 gene on chromosome 1q41.

Identifier: DOID:0070398
Synonyms: EPRS1-RELATED CONDITION; HLD15
Parent terms: is a autosomal recessive disease; is a hypomyelinating leukodystrophy
Evidence codes: IEA electronic annotation

Associated genes (2):
- YHR020W (proline--tRNA ligase): implicated via orthology, IEA based on EPRS1 (Hsa)
- GUS1 (glutamate--tRNA ligase GUS1): implicated via orthology, IEA based on EPRS1 (Hsa)
